Organism: Xenopus laevis
Source: Gene Ontology annotations
Aspect: biological process
Evidence codes: IEA electronic annotation; ISS sequence or structural similarity

Genes annotated directly (1):
- gapvd1.S (GTPase activating protein and VPS9 domains 1 S homeolog): acts upstream of or within, ISS

Genes annotated directly: acts upstream of or within, IEA (4):
snx12.L snx12.S snx3.L snx3.S

Further genes annotated to more specific terms (30):
tfap2b.L, cnst.S, tpr.S, fgf8.L, gck.L, edem2.L, ier3ip1.L, oaz1.S, adcy8.L, golph3l.L, foxo1.L, cnst.L, dctn1.L, zpr1.L, pofut3.L, edem1.L, pik3r1.S, mdfic.S, pcm1.L, rhbdf1.S, zic1.S, golph3l.S, wls.L, gip.L, syt7.L,
adcy8.S, rhbdf2.L, wls.S, rhbdf2.S, gip.S

GO term: regulation of protein transport
Any process that modulates the frequency, rate or extent of the directed movement of a protein into, out of or within a cell, or between cells, by means of some agent such as a transporter or pore.
Identifier: GO:0051223
Parent terms: is a regulation of transport; is a regulation of establishment of protein localization
Regulates: regulates protein transport
Child terms with annotated genes: regulation of intracellular protein transport (8); regulation of Golgi to plasma membrane protein transport (2); regulation of protein secretion (18); positive regulation of protein transport (21); negative regulation of protein transport (5); regulation of retrograde protein transport, ER to cytosol (2)
